Noxafil
Homo sapiens, DSigDB

Evidence: PubChem bioassay activity

Targets (2):
- ESR1 (estrogen receptor 1): Potency 15.089 uM; Ratio Potency (uM) 23.0141 uM; ER Potency (uM) 27.644 uM; Potency 29.8493 uM
- NFE2L2 (NFE2 like bZIP transcription factor 2): Potency 10.5901 uM; Ratio Potency (uM) 10.5901 uM
